Organism: Homo sapiens
Source: Enrichr library Rummagene signatures
Set type: gene sets mined from supplementary tables of open-access papers
Resource: https://rummagene.com/

Labelled down (21):
ADGRL2, APCDD1, CALB2, CCN2, ENTPD1, FLT1, GRIA1, IL7, ITGBL1, KITLG, LAMA2, NCAM1, NUAK1, PID1, RASL11A, RCAN2, SERPINE1, SOX6, TGFB2, THBS1, TNFSF18

Set: PMC7299312-pgen.1008601.s013.xlsx-NUP Down All treatments-Unnamed 1
Study: PMC7299312
